Mouse 4 Lamp5 Lhx6
Mus musculus, Enrichr library Allen Brain Atlas 10x scRNA 2021

Set type: marker genes of a cell type
Resource: https://portal.brain-map.org/

Up-regulated or higher (45):
- 2010315B03Rik (RIKEN cDNA 2010315B03 gene)
- 2610037D02Rik (RIKEN cDNA 2610037D02 gene)
- Anp32b (acidic nuclear phosphoprotein 32 family member B)
- Arl14ep (ADP-ribosylation factor-like 14 effector protein)
- C1d (C1D nuclear receptor co-repressor)
- Ccdc28b (coiled coil domain containing 28B)
- Cited2 (Cbp/p300-interacting transactivator, with Glu/Asp-rich carboxy-terminal domain, 2)
- Csf2ra (colony stimulating factor 2 receptor, alpha, low-affinity (granulocyte-macrophage))
- Ctif (CBP80/20-dependent translation initiation factor)
- Ctla4 (cytotoxic T-lymphocyte-associated protein 4)
- Dnmbp (dynamin binding protein)
- Eef1b2 (eukaryotic translation elongation factor 1 beta 2)
- Eif3k (eukaryotic translation initiation factor 3, subunit K)
- Gm14820
- GM26905
- GM28285
- Hnrnph3 (heterogeneous nuclear ribonucleoprotein H3)
- Ier3ip1 (immediate early response 3 interacting protein 1)
- Mpdz (multiple PDZ domain crumbs cell polarity complex component)
- Mrpl33 (mitochondrial ribosomal protein L33)
- Mrpl45 (mitochondrial ribosomal protein L45)
- Mrpl52 (mitochondrial ribosomal protein L52)
- Mthfd2 (methylenetetrahydrofolate dehydrogenase (NAD+ dependent), methenyltetrahydrofolate cyclohydrolase)
- Ndufb11 (NADH:ubiquinone oxidoreductase subunit B11)
- Nop53 (NOP53 ribosome biogenesis factor)
- Park7 (Parkinson disease (autosomal recessive, early onset) 7)
- Plxdc2 (plexin domain containing 2)
- Prkx (protein kinase, X-linked)
- Psmb1 (proteasome (prosome, macropain) subunit, beta type 1)
- Rab39a (RAB39A, member RAS oncogene family)
- Rbm4b (RNA binding motif protein 4B)
- Rpl13a (ribosomal protein L13A)
- Rpl36al (ribosomal protein L36A-like)
- Rpl7a (ribosomal protein L7A)
- Rps12-ps3 (ribosomal protein S12, pseudogene 3)
- Rps15a (ribosomal protein S15A)
- Rps18-ps6 (ribosomal protein S18, pseudogene 6)
- Rps6ka5 (ribosomal protein S6 kinase A5)
- Sec61g (SEC61 translocon subunit gamma)
- Tbc1d2b (TBC1 domain family, member 2B)
- Tceal1 (transcription elongation factor A (SII)-like 1)
- Thyn1 (thymocyte nuclear protein 1)
- Tox2 (TOX high mobility group box family member 2)
- Uqcrb (ubiquinol-cytochrome c reductase binding protein)
- Zfp428 (zinc finger protein 428)

Down-regulated or lower (93):
Clasp2, Stxbp5l, Snph, Mbnl2, Ensa, Syn1, Pex5l, Tspan13, Hecw1, Camk4, Dync1i1, Cdc50a, Dynlt2a2, Fam135b, Syt7, Nat8l, Rbfox3, Camk2n1, Robo1, Ncam2, Syt13, Ntm, Prkcb, Ryr2, Gria3,
Frrs1l, Tagln3, Faim2, Otub1, Sult4a1, Pde1a, Lrrc7, D430041D05Rik, Glrb, B3galt1, Asic2, Nfasc, Spag9, Svop, Dscam, Prickle2, Rangap1, Cbarp, Ptk2b, Ipo8, Smc3, Asap1, Mt3, Rora, Khdrbs3,
Dcc, Pak3, Phf24, Jakmip1, Camk2b, Gda, Tjp1, Adgrl1, Spock1, Rgs7, Ppp2r2c, Kcnq3, Apba2, Stau2, Scn8a, Plxna2, Tppp, Itpr1, Cadm3, Srp19, Grin1, Ap2b1, Brinp1, Chn1, Hycc2,
Tnik, Akt3, Atrnl1, Caln1, Cx3cl1, Gng13, Setbp1, Zfp365, Raph1, Slc4a10, Syt16, Grm7, Atp2b1, Pcdh17, Dip2c, Dmxl2, Ccdc124, Pkia
